Gene set: PMC4820104-pone.0152929.s013.docx-0-MBD1 MBD1
Species: Homo sapiens
Database: Enrichr library Rummagene transcription factors
Study: PMC4820104
Set type: gene sets mined from supplementary tables of open-access papers
Resource: https://rummagene.com/

Genes (25):
- MECP2 (methyl-CpG binding protein 2)
- MXD1 (MAX dimerization protein 1)
- MTERF1 (mitochondrial transcription termination factor 1)
- MSL3 (MSL complex subunit 3)
- MSH2 (mutS homolog 2)
- NFAT5 (nuclear factor of activated T cells 5)
- NFATC2 (nuclear factor of activated T cells 2)
- NFYA (nuclear transcription factor Y subunit alpha)
- NFATC1 (nuclear factor of activated T cells 1)
- BORCS8 (BLOC-1 related complex subunit 8)
- MGMT (O-6-methylguanine-DNA methyltransferase)
- NFKB1 (nuclear factor kappa B subunit 1)
- NFYC (nuclear transcription factor Y subunit gamma)
- NR1D1 (nuclear receptor subfamily 1 group D member 1)
- MBD4 (methyl-CpG binding domain 4, DNA glycosylase)
- MSH3 (mutS homolog 3)
- NR1H2 (nuclear receptor subfamily 1 group H member 2)
- MPG (N-methylpurine DNA glycosylase)
- MSH6 (mutS homolog 6)
- NKX2-5 (NK2 homeobox 5)
- MTHFS (methenyltetrahydrofolate synthetase)
- MEF2A (myocyte enhancer factor 2A)
- NFKB2 (nuclear factor kappa B subunit 2)
- NABP2 (nucleic acid binding protein 2)
- NFYB (nuclear transcription factor Y subunit beta)
